Organism: Homo sapiens
Source: miEAA, NPInter precursor

microRNAs (1):
- hsa-mir-150

microRNA set: NONHSAG035154
